DrugBank Drug Targets
Organism: Homo sapiens
Source: Harmonizome
Sets of proteins targeted by drugs by manual literature curation

KCNJ1 (Tolazamide)
HSP90B1 (2-Chlorodideoxyadenosine; A purine 2',3'-dideoxyribonucleoside that has formula C10H12ClN5O2. (Chemical Entities of Biological Interest Ontology, CHEBI_47309))
CA2 (2,6-Difluorobenzenesulfonamide; A sulfonamide that has formula C6H5F2NO2S. (Chemical Entities of Biological Interest Ontology, CHEBI_42429))
SLC22A11, SLC22A6, SLC22A7, SLC22A8 (Glutaric Acid; An alpha,omega-dicarboxylic acid that is a linear five-carbon dicarboxylic acid. (Chemical Entities of Biological Interest Ontology, CHEBI_17859))
CXCR4 (Plerixafor)
LIAS, LIPT1, POR, SLC5A6 (Lipoic Acid; A heterocyclic thia fatty acid comprising pentanoic acid with a 1,2-dithiolan-3-yl group at the 5-position. (Chemical Entities of Biological Interest Ontology, CHEBI_16494))
ALB, SLC15A1, SLC15A2 (Cefmetazole)
CASR (Cinacalcet)
LYZ (4-Methylumbelliferyl Chitobiose)
PPARG ((5E,14E)-11-oxoprosta-5,9,12,14-tetraen-1-oic acid)
DRD2, HTR1A (Bifeprunox)
ADRA1A, CHRM1, HRH1, SLC6A2, SLC6A3, SLC6A4 (Escitalopram)
ADAM17 (3-{[4-(but-2-yn-1-yloxy)phenyl]sulfonyl}propane-1-thiol)
HAO1 ((2S)-2-HYDROXYOCTANOIC ACID)
CHRNA2, SLC22A1 (Vecuronium; A 5alpha-androstane compound having 3alpha-acetoxy-, 17beta-acetoxy-, 2beta-piperidino- and 16beta-N-methylpiperidinium substituents. (Chemical Entities of Biological Interest Ontology, CHEBI_9939))
PTGS1, PTGS2 (ketoprofen transdermal patch)
FGFR1, FGFR2 (SU4984)
IGF1, PPARA (Deoxy-Bigchap)
ITGA4, ITGB4, ITGB7 (R1295)
ARG1, CA2, CTNNB1, SLC14A1, SLC14A2 (Urea; A carbonyl group with two C-bound amine groups. (Chemical Entities of Biological Interest Ontology, CHEBI_16199))
SRC (RU82129)
FABP7 (Docosa-4,7,10,13,16,19-Hexaenoic Acid)
PLA2G1B (1-O-Octyl-2-Heptylphosphonyl-Sn-Glycero-3-Phosphoethanolamine)
CCNA2 (6-O-Cyclohexylmethyl Guanine)
ABCC8, CYP2C9, KCNJ1, KCNJ11 (Glimepiride; A N-acylurea that has formula C24H34N4O5S. (Chemical Entities of Biological Interest Ontology, CHEBI_5383))
GNRHR (Abarelix; A polypeptide compound composed of ten natural and non-natural amino acid resiudes in a linear sequence. (Chemical Entities of Biological Interest Ontology, CHEBI_337298))
NPR1, NPR2, NPR3 (Nesiritide)
ADRB1, ADRB2, HTR1A, HTR1B (Pindolol; A member of the class of indols which is the 2-hydroxy-3-(isopropylamino)propyl ether derivative of 1H-indol-4-ol. (Chemical Entities of Biological Interest Ontology, CHEBI_8214))
NR1I2 (Rifaximin)
ESR1, NFKB1, NFKB2 (CC-8490)
